Organism: Bos taurus
Source: Gene Ontology annotations
Aspect: biological process
Evidence codes: IBA biological aspect of ancestor; IDA direct assay; IEA electronic annotation; ISS sequence or structural similarity

Genes annotated directly (10):
- C1QBP (complement C1q binding protein): involved in, ISS; IEA
- F2R (coagulation factor II thrombin receptor): involved in, ISS; IEA
- HCST (hematopoietic cell signal transducer): involved in, IEA; IBA
- IGF1 (insulin like growth factor 1): involved in, IEA; IBA
- IGF1R (insulin like growth factor 1 receptor): involved in, IBA; IEA
- INS (insulin): involved in, IDA (has input MYH11; has input UniProtKB:F1MNP4) PMID:17459944
- NKX3-1 (NK3 homeobox 1): involved in, ISS; IEA
- PDGFA (platelet derived growth factor subunit A): involved in, ISS; IBA
- TEK (TEK receptor tyrosine kinase): acts upstream of or within positive effect, ISS | involved in, IBA
- WNT5A (Wnt family member 5A): acts upstream of, ISS

Genes annotated directly: involved in, IEA (63):
- ANGPT1 (angiopoietin 1)
- IRS2 (insulin receptor substrate 2)
- CSF1R (colony stimulating factor 1 receptor)
- RTN4 (reticulon 4)
- SELP (selectin P)
- CD19 (CD19 molecule)
- CCDC88A (coiled-coil domain containing 88A)
- RELN (reelin)
- HBEGF (heparin binding EGF like growth factor)
- PARK7 (Parkinsonism associated deglycase)
- HAX1 (HCLS1 associated protein X-1)
- ENG (endoglin)
- SIRT1 (sirtuin 1)
- AKT1 (AKT serine/threonine kinase 1)
- IL1B (interleukin 1 beta)
- EGFR (epidermal growth factor receptor)
- ARRB2 (arrestin beta 2)
- ADRA2B (adrenoceptor alpha 2B)
- HCLS1 (hematopoietic cell-specific Lyn substrate 1)
- MTDH (metadherin)
- PIK3CA (phosphatidylinositol-4,5-bisphosphate 3-kinase catalytic subunit alpha)
- PECAM1 (platelet and endothelial cell adhesion molecule 1)
- FGFR3 (fibroblast growth factor receptor 3)
- IL26 (interleukin 26)
- LAMA1 (laminin subunit alpha 1)
- WNT16 (Wnt family member 16)
- GDF15 (growth differentiation factor 15)
- DAG1 (dystroglycan 1)
- GAS6 (growth arrest specific 6)
- SEMA3E (semaphorin 3E)
- TYRO3 (TYRO3 protein tyrosine kinase)
- JAK2 (Janus kinase 2)
- EXTL3 (exostosin like glycosyltransferase 3)
- GCNT2 (glucosaminyl (N-acetyl) transferase 2)
- MAZ (MYC associated zinc finger protein)
- PDGFRB (platelet derived growth factor receptor beta)
- GFRAL (GDNF family receptor alpha like)
- SEMA4D (semaphorin 4D)
- PRKD1 (protein kinase D1)
- HGF (hepatocyte growth factor)
- PDPK1 (3-phosphoinositide dependent protein kinase 1)
- ADRA2A (adrenoceptor alpha 2A)
- CSF3 (colony stimulating factor 3)
- FGF2 (fibroblast growth factor 2)
- KDR (kinase insert domain receptor)
- AMBRA1 (autophagy and beclin 1 regulator 1)
- RAMP3 (receptor activity modifying protein 3)
- GPER1 (G protein-coupled estrogen receptor 1)
- THBS1 (thrombospondin 1)
- THPO (thrombopoietin)
- PLXNB1 (plexin B1)
- EPHA8 (EPH receptor A8)
- NEDD4 (NEDD4 E3 ubiquitin protein ligase)
- SPRY2 (sprouty RTK signaling antagonist 2)
- FN1 (fibronectin 1)
- CCL5 (C-C motif chemokine ligand 5)
- HPSE (heparanase)
- SRC (SRC proto-oncogene, non-receptor tyrosine kinase)
- UNC5B (unc-5 netrin receptor B)
- TGFB1 (transforming growth factor beta 1)
- FLT1 (fms related receptor tyrosine kinase 1)
- PTPRJ (protein tyrosine phosphatase receptor type J)
- STOX1 (storkhead box 1)

Genes annotated directly: involved in, IBA (5):
NTRK2, RICTOR, PRR5L, IGF2, VAV1

Genes annotated directly: involved in, IEA; ISS (4):
- CHI3L1 (chitinase 3 like 1)
- F2RL1 (F2R like trypsin receptor 1)
- LEP (leptin)
- FSHR (follicle stimulating hormone receptor)

Genes annotated directly: involved in, ISS (6):
- MYDGF (myeloid derived growth factor)
- MYOC (myocilin)
- PHB1 (prohibitin 1)
- ITGB1BP1 (integrin subunit beta 1 binding protein 1)
- TGFB2 (transforming growth factor beta 2)
- GATA3 (GATA binding protein 3)

GO term: positive regulation of phosphatidylinositol 3-kinase/protein kinase B signal transduction
Any process that activates or increases the frequency, rate or extent of phosphatidylinositol 3-kinase/protein kinase B signal transduction.
Identifier: GO:0051897
Synonyms: positive regulation of phosphatidylinositol 3-kinase signaling/protein kinase B signal transduction; positive regulation of PI3K-PKB/Akt pathway; positive regulation of PI3K/Akt signal transduction; positive regulation of PI3K/PKB signal transduction
Parent terms: is a regulation of phosphatidylinositol 3-kinase/protein kinase B signal transduction; is a positive regulation of intracellular signal transduction
Regulates: positively regulates phosphatidylinositol 3-kinase/protein kinase B signal transduction
